Organism: Homo sapiens
Source: miEAA, miRTarBase mature

microRNAs (3):
- hsa-miR-26b-5p
- hsa-miR-335-5p
- hsa-miR-34a-5p

microRNA set: CXCL9
